Organism: Homo sapiens
Source: Harmonizome dataset COSMIC Cell Line Gene CNV Profiles
Set type: cell line
Association: gene-cell line associations by copy number variation of gene across cell lines
Measurement: copy number variation by microarray

Low copy number (5):
- UGT2B28 (UDP glucuronosyltransferase family 2 member B28)
- OR52N5 (olfactory receptor family 52 subfamily N member 5)
- EEF1DP3 (eukaryotic translation elongation factor 1 delta pseudogene 3)
- FFAR3 (free fatty acid receptor 3)
- OR52N1 (olfactory receptor family 52 subfamily N member 1)

Gene list: M14
The human melanoma cell line M14 has been established from surgically removed melanoma metastases. (BRENDA Tissue and Enzyme Source Ontology, BTO_0002805)
